Relations of Homo sapiens CDH6 in curated interaction databases, through Pathway Commons

CDH6 interacts with CDH10 (HPRD) [PMID 10861224]; CDH18 (BioGRID/HPRD) [PMID 10207020, 10861224]; CDH19 (HPRD) [PMID 10861224]; CDH7 (HPRD) [PMID 10861224]; CDH9 (HPRD) [PMID 10861224]; CTNNB1 (BioGRID) [PMID 10207020]; TRPV2 (IntAct) [PMID 29719613].